microRNA set: methylated histone binding
Species: Homo sapiens
Database: miEAA, miRPathDB GO Molecular function mature

microRNAs (3):
- hsa-miR-30c-5p
- hsa-miR-1343-5p
- hsa-miR-1246
